cytosol (GO:0005829)
Caenorhabditis elegans, WormEnrichr library Coexpression Predicted GO Cellular Component 2018

Set type: genes predicted for the term from their co-expression with genes already linked to it

Genes (134):
- aars-2 (Alanine--tRNA ligase, cytoplasmic)
- abcf-3 (ABC transporter domain-containing protein)
- acl-11 (Phospholipid/glycerol acyltransferase domain-containing protein)
- acl-6 (Phospholipid/glycerol acyltransferase domain-containing protein;putative glycerol-3-phosphate acyltransferase, mitochondrial)
- acly-1 (putative ATP-citrate synthase)
- acly-2 (ATP-citrate synthase)
- aco-2 (putative aconitate hydratase, mitochondrial)
- alkb-8 (Fe2OG dioxygenase domain-containing protein)
- arp-1 (Actin)
- atad-3 (ATPase family AAA domain-containing protein 3)
- bckd-1B (2-oxoisovalerate dehydrogenase subunit beta, mitochondrial)
- C30F12.2 (ATPase N2B)
- catp-6 (Cation-transporting ATPase 13A3;Cation-transporting P-type ATPase N-terminal domain-containing protein;putative cation-transporting ATPase catp-6)
- cct-1 (T-complex protein 1 subunit alpha)
- cct-2 (T-complex protein 1 subunit beta)
- cct-4 (T-complex protein 1 subunit delta)
- cct-6 (T-complex protein 1 subunit zeta)
- cct-7 (T-complex protein 1 subunit eta)
- cct-8 (CCT-theta;T-complex protein 1 subunit theta)
- cdc-48.1 (Transitional endoplasmic reticulum ATPase homolog 1)
- cdc-48.2 (Transitional endoplasmic reticulum ATPase homolog 2)
- chc-1 (putative clathrin heavy chain 1)
- clh-5 (Chloride channel protein)
- clh-6 (Chloride channel protein)
- clk-2 (Telomere length regulation protein clk-2)
- copd-1 (putative coatomer subunit delta)
- coq-2 (4-hydroxybenzoate polyprenyltransferase, mitochondrial)
- coq-5 (2-methoxy-6-polyprenyl-1,4-benzoquinol methylase, mitochondrial)
- coq-8 (Atypical kinase coq-8, mitochondrial)
- cox-15 (EOG090X04TT)
- cra-1 (N-terminal acetyltransferase B complex subunit NAA25 homolog)
- dars-1 (Aspartate--tRNA ligase, cytoplasmic)
- dcaf-1 (DDB1- and CUL4-associated factor homolog 1)
- ddl-3 (TPR_REGION domain-containing protein)
- deps-1 (P-granule-associated protein deps-1)
- dhod-1 (Dihydroorotate dehydrogenase (quinone), mitochondrial)
- disl-2 (DIS3-like exonuclease 2)
- drp-1 (Dynamin-1-like protein drp-1)
- dyci-1 (WD_REPEATS_REGION domain-containing protein)
- ech-5 (Enoyl-CoA hydratase, mitochondrial)
- eif-2A (Eukaryotic translation initiation factor 2A)
- elpc-2 (Elongator complex protein 2)
- F25G6.9 (Signal recognition particle 14 kDa protein)
- F26F2.7 (Protein TAPT1 homolog)
- F30F8.9 (Letm1 RBD domain-containing protein)
- F44E7.4 (Insulin-degrading enzyme)
- F46B6.6 (Tr-type G domain-containing protein)
- fars-1 (phenylalanine--tRNA ligase)
- fbxl-3 (Putative RNA-binding protein EEED8.10)
- fzo-1 (Transmembrane GTPase fzo-1)
- gars-1 (Glycine--tRNA ligase)
- gmps-1 (putative GMP synthase)
- gop-1 (Protein CLEC16A homolog)
- got-2.2 (Aspartate aminotransferase)
- gpi-1 (Glucose-6-phosphate isomerase)
- gtbp-1 (Ras GTPase-activating protein-binding protein gtbp-1)
- hmgr-1 (3-hydroxy-3-methylglutaryl coenzyme A reductase)
- hsp-1 (Heat shock protein hsp-1)
- hsp-110 (Heat shock protein 110)
- hsp-6 (Heat shock protein hsp-6)
- hsp-90 (Heat shock protein 90)
- hxk-2 (Phosphotransferase)
- iars-2 (isoleucine--tRNA ligase)
- ima-2 (Importin subunit alpha-2)
- ivd-1 (Isovaleryl-CoA dehydrogenase, mitochondrial)
- kat-1 (Acetyl-CoA acetyltransferase homolog, mitochondrial)
- letm-1 (Mitochondrial proton/calcium exchanger protein)
- lhgd-1 (L-2-hydroxyglutarate dehydrogenase, mitochondrial)
- lin-41 (Protein lin-41)
- lis-1 (Lissencephaly-1 homolog)
- marc-6 (RING-type E3 ubiquitin transferase)
- mars-1 (Methionine--tRNA ligase, cytoplasmic;tRNA-binding domain-containing protein)
- mppb-1 (Mitochondrial-processing peptidase subunit beta)
- mre-11 (Double-strand break repair protein mre-11)
- mrpl-45 (Large ribosomal subunit protein mL45)
- mrpl-46 (Large ribosomal subunit protein mL46)
- mrps-15 (Small ribosomal subunit protein uS15m)
- mtrf-1L (Peptide chain release factor 1;putative peptide chain release factor 1, mitochondrial)
- mut-14 (RNA helicase)
- nmrk-1 (Molybdopterin synthase catalytic subunit)
- npp-9 (Nuclear Pore complex Protein)
- nsun-2 (Doublecortin domain-containing protein;SAM-dependent MTase RsmB/NOP-type domain-containing protein;tRNA (cytosine(34)-C(5))-methyltransferase)
- nuo-5 (NADH-ubiquinone oxidoreductase 75 kDa subunit, mitochondrial)
- ocrl-1 (Rho-GAP domain-containing protein)
- ogdh-1 (2-oxoglutarate dehydrogenase, mitochondrial;oxoglutarate dehydrogenase (succinyl-transferring))
- pas-1 (Proteasome subunit alpha type-6)
- pas-4 (Proteasome subunit alpha type-7)
- pas-7 (Proteasome subunit alpha type-3)
- pbs-6 (Proteasome subunit beta type-1)
- pdhb-1 (Pyruvate dehydrogenase E1 component subunit beta, mitochondrial)
- pdhk-2 (putative)
- pgl-2 (P granule abnormality protein 2)
- pgm-1 (phosphoglucomutase (alpha-D-glucose-1,6-bisphosphate-dependent))
- phb-2 (Mitochondrial prohibitin complex protein 2)
- phka-1 (Phosphorylase b kinase regulatory subunit;putative phosphorylase b kinase regulatory subunit alpha)
- pitr-1 (Phosphate transporter)
- ppgn-1 (AAA+ ATPase domain-containing protein)
- pph-5 (Serine/threonine specific protein phosphatases domain-containing protein;Serine/threonine-protein phosphatase 5)
- ppk-3 (1-phosphatidylinositol-3-phosphate 5-kinase)
- prmt-5 (Protein arginine N-methyltransferase 5)
- ptc-1 (Protein patched homolog 1;SSD domain-containing protein)
- R05D3.12 (DNA topoisomerase 2;Putative DNA topoisomerase 2, mitochondrial)
- rabx-5 (Rab5 GDP/GTP exchange factor)
- rad-54.L (DNA repair and recombination protein RAD54-like)
- ric-7 (CRAL-TRIO domain-containing protein;DUF1336 domain-containing protein;uncharacterized protein)
- rme-8 (J domain-containing protein)
- rpn-1 (26S proteasome non-ATPase regulatory subunit 2)
- rpn-5 (PCI domain-containing protein)
- rpt-1 (26S proteasome regulatory subunit 7)
- rrf-3 (RNA-directed RNA polymerase)
- sahd-1 (Deoxynucleoside triphosphate triphosphohydrolase sahd-1)
- sart-3 (Spliceosome associated factor 3, U4/U6 recycling protein)
- T05H10.1 (Ubiquitin carboxyl-terminal hydrolase 47)
- top-3B (DNA topoisomerase)
- tpi-1 (Triosephosphate isomerase)
- trpp-8 (Trafficking protein particle complex subunit 8)
- tufm-2 (protein-synthesizing GTPase)
- uba-1 (E1 ubiquitin-activating enzyme)
- ufd-3 (PUL domain-containing protein;Ubiquitin fusion degradation protein 3 homolog)
- vars-1 (valine--tRNA ligase)
- vha-7 (V-type proton ATPase 116 kDa subunit a 4)
- vps-16 (Vacuolar protein sorting-associated protein 16 homolog)
- vps-35 (Vacuolar protein sorting-associated protein 35)
- wago-1 (Argonaute protein wago-1)
- wrn-1 (ATP-dependent helicase wrn-1)
- xpd-1 (General transcription and DNA repair factor IIH helicase subunit XPD)
- xpo-3 (Exportin-T)
- Y37E3.17 (Dimethylglycine dehydrogenase, mitochondrial)
- Y48G10A.1 (S-formylglutathione hydrolase)
- Y54E10A.11 (E3 ubiquitin-protein ligase listerin)
- Y54E2A.4 (Activating signal cointegrator 1 complex subunit 3;SEC63 domain-containing protein)
- zim-3 (C2H2-type domain-containing protein)
- ztf-17 (Zinc finger transcription factor family protein 17)
- zyg-11 (Early embryogenesis protein zyg-11)
